microRNA set: phosphoprotein binding (GO:0051219)
Species: Rattus norvegicus
Database: miEAA, GO Annotations indirect mature

microRNAs (7):
- rno-miR-93-5p
- rno-miR-106b-5p
- rno-miR-29b-3p
- rno-miR-29a-3p
- rno-miR-139-5p
- rno-miR-29c-3p
- rno-miR-19b-3p
